Transcription factor: HOXB2 (homeobox B2)
Species: Homo sapiens
Database: ChEA3 tissue library, other lower GI
Content: genes co-expressed with the factor in samples of this tissue

Co-expressed genes (300):
RP11-204M4.2, FAM231D, RP5-1173I20.1, NDUFV2P1, ROCK1P1, ZNF550, TEX21P, LRRC37A6P, RP11-159D12.5, RP11-496H1.1, ANKRD20A17P, SEPTIN14P19, AC007875.2, TMSB4XP6, PCGF3, NPIPP1, GXYLT1P4, RP11-335G20.7, TSLP, ZNF596, OR2C3, OR7E47P, CTD-2649C14.1, ADAM20P1, ANKRD18DP,
MRPS31P4, AC009120.3, RP11-643G16.4, CR848007.2, MAL2, CELF6, SSPOP, ZNF761, CTC-459F4.6, RP5-901A4.4, CTD-2666L21.1, AC016582.2, FAM91A3P, AC098826.5, RP4-777O23.3, C3orf80, CH17-5A7.1, AGAP4, RP11-553K23.2, POM121L9P, HNRNPA1P10, CCM2L, RP1-283E3.4, ULK4P2, AC097374.2,
GCSHP5, AC000041.10, RP11-27I1.4, WEE2, GFOD3P, TMEM128, TPTE2, NUPR2, RP11-348H3.4, RP11-119J18.1, SLC30A5, CEP164P1, OR2A20P, EAF1, ANKRD62P1, CICP4, SCAMP1, RIOX1, AC007326.1, FAR2P4, FAM90A2P, TMEM62, DGKK, LINC03124, PLGLB2,
BEND3P1, TRGV7, STAC3, AC144568.4, AC010547.9, KLRA1P, CPHL1P, RNASE4, PLGLA, LINC00674, RFPL3S, FGF14, CTD-2313N18.7, AC068279.3, RP11-456N14.6, GPR61, RP11-551L14.8, ENDOU, ZNF404, RPS3AP46, GNPNAT1, CTB-161M19.2, RP11-248C1.3, AC007272.3, CYP4F35P,
KIF28P, OFD1P6Y, HNRNPA1P16, SUGT1P1, ALKAL2, RP11-262H14.11, CICP16, DONSON, PIK3R6, SEC22B, RP11-361M10.3, CDRT15, UBE2L4, RP11-106M3.2, CTD-2104P17.1, KRT18P34, NUP210P3, MANEAL, RP11-611O2.3, AC079781.7, KRTAP5-11, GS1-124K5.8, RP11-702H23.2, MRPS31P5, GLUD1P2,
OVOS2P, CASP1P2, KRT17P4, UBE2Q2P6, RP11-250H24.2, VXN, MYOT, RP11-369J21.13, PARP4P3, RHOF, HMGB3P20, KIAA0040, ESRRAP2, U82670.9, SORD2P, FAM184B, OFCC1, RP11-723O4.3, RP11-17M15.2, SLC22A4, MGAT2, GPR65, IFNG, FAM91A1, LMO7DN,
ZP3RP, RP11-1396O13.1, CYP4F30P, ZNF57, SMURF2P1, RPS21P1, ZNF137P, LLNLF-173C4.1, RP11-848G14.2, ZNF23, NR2E3, OOSP1, KCNJ10, RP11-206L10.8, RPSAP41, DEFB109D, RPS21P4, OR2A42, FIGNL2, MAFA, CD96, ZNF705EP, MSH5-SAPCD1, RP11-295P9.13, FAM238A,
RP11-303G3.6, RP3-511B24.5, CH17-385C13.2, METTL21EP, UOX, PPP1R2P6, RP11-382B18.5, AC213203.1, RP11-419C5.2, RPS9P1, CTD-2285G11.1, THSD1, ZNF512, AF011889.5, SMIM35, HCG27, RP11-12A20.13, RP11-241F15.7, DFFBP1, VWA7, IL9R, RP11-50E11.2, RP11-236F9.2, GOLGA8H, AC073464.7,
ERLEC1P1, MRPL35P2, ULK4P1, BCORP1, CCDC192, RP11-160C18.2, NLRP3P1, TCAF2P1, SRD5A2, ANKRD18CP, RP11-756A22.7, VDAC1P8, TMEM178A, RP11-128B16.5, SEPTIN7P6, RP11-495P10.10, RPL7P42, AGAP5, FAM27B, SIGLEC17P, ACSM4, TARDBP, GOLGA8M, PGBD4P3, AP003419.11,
CYP4F25P, RP11-40F6.1, PPP1R2, RP11-43F13.1, IL9RP3, OR7E12P, RP11-392E22.5, BTG1P1, RP11-345F18.1, CTD-2547E10.6, PCBP2, RP11-844P9.2, AP002884.2, AC007283.4, SLC45A4, TBC1D26, RP11-6L6.2, RP1-152L7.5, XXBAC-BPG181B23.6, COX7BP2, RP11-1305N21.3, RP5-937E21.8, DDN, CCDC179, RP11-141C7.5,
IDSP1, NUDT7, MRPL35P3, RP11-274B21.12, AC010642.2, NCOR1P1, FAM25A, PDPK2P, AP1B1P1, SAA2-SAA4, ACR, LRRC77P, LILRP2, AC090958.5, SNX18P26, RP11-550I24.3, CRHBP, DEFB109B, CTC-295J13.3, NME2P1, RP11-403F21.4, DEFB109A, RP3-465N24.5, RP11-323I15.3, OR5BK1P,
NEURL4, RP11-84A14.6, RP11-586K12.13, RP11-23J9.6, RP11-453E17.3, RP11-12A20.4, IMPA1P1, NBPF5P, SKOR1, TRGV1, PFN1P6, RP11-23J9.3, OR5BT1P, RAB28P5, CYP4F23P, RP11-193F5.4, TRGV3, GS1-600G8.4, FADS2B, RP11-157L3.6, TMEM247, RNY4P13, RP11-403I13.9, RP11-536C10.20, RBMY2EP
